Organism: Homo sapiens
Source: TFLink, small- and large-scale evidence (part 1 of 2)

Targets (6023):
KLRG1, PCSK9, CORO1A, DPY30, USP13, FAM3C, PRSS48, SDK1, PIGZ, CEP170B, RAD52, EIF2B4, NOMO3, GAS2L3, CCDC40, ACIN1, ACADS, PHRF1, SLC71A2, MED23, AARSD1, TPR, PACSIN3, ATP5F1B, ZNF444,
RPS7, TOMM34, SUB1, TMTC3, SLC7A7, PKP4, PCBP1, SLC44A1, SLC27A5, TEAD3, FANCD2, TGFA, NDUFC1, TMEM161B, RAD9A, MRPL32, SDC4, CCDC18, L3MBTL1, TTC27, TFDP2, BCL2L2, SKIC2, OSBPL10, C18orf21,
GCFC2, KIF1B, ERCC1, GTPBP1, WNT10A, SNAP23, SEL1L3, EPAS1, ABCB9, CTHRC1, CXXC5, CAPS2, METTL23, GPR107, RAD18, APOB, TERF2IP, KCTD5, JAML, PDLIM1, ARRDC3, RNF139, SLC17A5, NSD3, NIBAN2,
FAM186A, CRY2, TMEM259, TAMM41, BRI3BP, USP7, RBFOX2, SDHB, MNAT1, LATS2, BRI3, LYAR, MTMR12, SMAD4, PGP, ZNF587, IGLV6-57, TRMT10B, UBP1, RASSF4, GDI2, FOXQ1, MGAT5, MNMIP1, RNASET2,
AKAIN1, CYREN, ZNF747, GNL3, CARD19, ADAT1, DYRK4, TMEM268, DHRS3, FAM43A, NRBP1, RNF123, ERN1, FAM228B, NOD1, HACE1, SDCCAG8, SH3D19, DBNL, YAF2, EFTUD2, CENPT, ZBTB45, RHBG, SLC13A3,
PTPN1, DIAPH1, PPP2R5E, TSEN15, FZD1, CSRNP2, KIF12, EXOC3, LOX, ABCC5, LATS1, TMEM198, NPRL2, ANO10, KGD4, DUSP28, MORF4L1, NUP42, CYP4V2, KCTD20, NCOA3, CD274, PRR3, CARHSP1, RAB4B,
CYP2E1, XPC, PPP1R9B, RASD1, NOC3L, PAQR7, ZNF296, ETV4, PHKG2, MAPK12, RHOB, PRPF38A, LAMP2, FOXD3, MRPL51, XRCC3, MOCOS, RPL37, ANKRD13C-DT, ANKRD1, RPS15, NAA20, IGF2BP3, COL1A1, FRK,
SPACA6, TMEM132A, SLC27A1, OGFOD2, TAF1D, ZNF500, METTL5, RAB3IL1, CLIP1, FASTKD1, RALGAPA1, SYT7, PGM2L1, TARS3, ARHGEF2, MFAP3, TIMM8A, CBLC, CCNG2, NOP14, LRRC57, HMOX1, RIMS3, TMC6, BAP1,
GRSF1, AHSG, KLHL17, HES6, PHTF1, ZBTB38, YWHAE, RNF166, ZNF408, MAD2L1BP, ZFR, PLOD2, CFAP68, PPIC, EXTL3, EPB41L4B, RPLP1, FAH, PTPMT1, TMEM123, PTDSS1, RRAS2, RAB7A, UGT2B10, ASPH,
USP4, CCDC59, ADGRG3, FPR1, FCGR2A, RGS5, GLCE, XPOT, MYSM1, FBXL4, CCNB1IP1, POC1A, WDR53, TREX1, SH3BP2, SNRPD3, ASB3, RPRD1A, FAIM, UBE2W, PPAT, CFAP97, CRYZ, SHROOM3, WDR75,
FBXL15, IRF1, MRPS7, MCM4, DIS3L2, HSPE1, PXK, SMAD3, BRD2, FA2H, AFDN, EEF1AKMT2, CA10, SP6, MAP2K5, ACADSB, HSP90AA1, TESC, ARF3, PSMF1, TLE3, CISH, ZNF573, PRDM2, RSF1,
TJAP1, PIGT, TMEM138, POT1, FRS3, MDC1, SLC25A3, CENPQ, RAB11FIP5, EZH2, FLRT3, DDX11, CES1, NFAT5, NDUFS4, PPEF1, ARL8B, CSNK1A1, MRPL55, SHFL, ANKRD13C, MYRFL, CREBZF, PTPN12, IGF2BP2,
OLA1, FZD6, PAICS, STARD10, TMEM253, NRDC, ASB7, EIF3G, ANGPTL8, GRK6, HELQ, PRMT7, ABLIM3, UCHL5, GNAI2, GOLGA5, NBL1, PTBP3, SLC2A6, PTMA, LRRC36, ZNF253, C2orf69, PSMC5, UGCG,
CCT6A, ZBTB35, TRAPPC1, NDUFAB1, RPL26L1, TAMALIN, FYRD1, SLC26A11, ASTN2, TTC39A, INTS1, ZNF440, RNF215, SACK1D, PHLDA3, ZNF844, IRF3, SKIL, GSTK1, MAPKAPK3, MAEA, LPGAT1, SMAD7, MPG, ELL3,
NPM1, RAB40C, SMARCC2, AKT1S1, DDX51, MYO18A, IKZF5, ATP6V1D, ABCB7, FTCD, SCAMP3, FUCA2, NABP2, EXOC1, IL18R1, SEC11A, EEF1AKMT4, WAPL, B4GALT4, ZNF385C, SFXN1, PAK1IP1, NGLY1, FAHD1, NEK7,
SLC1A5, TRBV14, C1orf56, SUPT3H, MARS2, POR, LCOR, PIK3CA, AHCTF1, MTG1, ENO1, GPS1, WIZ, NSUN5, SRPRA, PLEKHM1, SNRPD2, NDRG2, TRIM4, SNX24, MFSD11, TRAPPC14, DPY19L4, MRPL17, FAM76B,
TOX4, NR2F1, ZBTB20, ABHD14A, ZNF219, CHTOP, MTMR2, TMED6, VSIG10, PCCB, ZNF670, NAT9, JRK, LRRC59, ATP6V0D1, NCOR2, LNP1, CALR, PARP10, PRUNE2, ARID2, CPSF1, C19orf12, EPCAM, KANSL1L,
EOLA2, RREB1, STX18, DMGDH, MRPL20, TGDS, MED14, ERLIN1, SGTA, DET1, MSANTD4, PLBD2, RIPK4, ACOX3, SCGN, PIK3R4, SF3B5, DCPH1, SLC8B1, ATP5F1A, UNC79, DDX46, UTP14A, PPP3R1, PREPL,
SMTN, STIM1, KCNAB2, FPGS, SDHAF3, SEPTIN9, PRELID1, U2SURP, ZNF320, CEP57, EMX1, BANF1, PDSS1, THSD4, PTPRA, MCAT, MRPL12, TBCD, KAT2A, PSMB6, UBALD1, PGBD1, ARHGAP45, TPM4, WDR35,
SLC33A1, ZNF362, FAM227B, NUDT7, SHF, PSMC6, RFX2, TP53BP1, HMGCR, COA1, ZNF805, EIF3I, ATXN7L3B, ACSM2B, ABCC2, MRPS15, TMED9, PPP1R37, ATP1B3, MICU3, ANKRD12, ABHD12, CNBD2, ZNF280D, CDK12,
ADAM22, STAT4, ABCA3, GNPTAB, CENPV, HS3ST2, SEMA4B, ALG10B, ADAM15, MCM5, NCSTN, NFATC3, RC3H1, MYLIP, MRPL38, CLK3, SDC2, PSRC1, TRA2A, RBCK1, CLOCK, DRC12, SPIRE2, SOCS4, COTL1,
TRMT10A, PLEKHO2, BEX1, ZNF319, NADK2, EBAG9, TIMMDC1, OSBPL7, ASB6, RAB5B, AASDH, VPS4A, SYT5, MSX1, MARCHF8, RANBP9, ERBB3, CLNS1A, SIRT6, BFAR, MED26, ITGB1, SLC49A4, TTR, DAZAP2,
EFCAB7, GPR85, POLR2B, RCC2, DDX5, SGO2, ACTR6, TAF4, CCPG1, LYPD5, POTEF, CBS, ENTR1, PLEKHG6, RAD21, ZNF583, ZNRF1, ITGB4, ANAPC11, DCLRE1B, DYNC2LI1, EPHA2, H2AC11, PRKCE, ADK,
EMC4, COG3, NAT8, SLC30A1, EIF3B, KDM2A, ANKRD24, TRPV3, MTERF4, CLHC1, FBXO21, ISLR2, USP14, NOL7, XYLB, TRIAP1, GEMIN8, A2M, MTFR1L, PTEN, ZNF143, APH1A, UBE2F-SCLY, CNIH1, INPP5K,
RAP1GDS1, RAD51C, CCND1, STK32C, DNAJC25, POLR2J3, FAXDC2, SLC35A1, RWDD3, METTL16, ARHGAP29, GSX1, ADAMTSL4, CTSH, CDK17, NELFCD, ZNF84, MAPK1IP1L, ATP6V1E1, LEPROT, DYNC1LI2, UGDH, CHD1, PFN2, TBC1D1,
MRPS35, CLTCL1, ACTL6B, DEPDC7, RALGPS2, CYTH3, ARV1, PRDX2, SLC29A1, C2CD4A, VWC2L, DDX6, C2, DTD1, HSDL1, NFIA, SCAMP5, VAMP8, STMN1, ZNF256, FAM47E, KYAT1, ZNF3, PYCR3, DRC4,
MAP2K4, LGMN, CRELD1, LLPH, PHF19, SULT1C2, HAL, DR1, NUP54, SOCS5, SP5, ZNF491, TSPAN10, APOE, CD59, RINT1, INSIG2, CCDC124, APOA1, AKR1C3, ZNF699, GRPEL1, CHID1, FBXO30, RUNDC3A,
GNG4, ZNF503, LRP6, NEIL3, TAOK1, SEPTIN1, RRM2, C6orf89, COPS7A, HAUS3, MEX3C, ZCCHC10, SLK, MCM3AP, TRIM17, CUEDC1, HSPH1, ZKSCAN8, PACSIN2, NICOL1, UTP11, URGCP, ABCD4, CLASRP, ABL2,
WDR83, TGIF1, ZNF346, MIX23, ZNF706, TSPAN17, SLC8A2, LIAS, ZNF260, NCAPD3, GPR162, CCNL1, TSPAN4, ZNF544, EXOC6B, POP4, P4HA1, UNC45A, GMNC, DMWD, PDZD7, CCNYL1, MRPS23, FBXO28, AANAT,
UBE2J1, RAB24, GPX4, GGACT, CALM1, ATP2A2, ESAM, SLC2A8, CHPF2, IL34, OAZ3, LENG8, FAM20A, SUMF1, MAGI1, WDR82, LAMC1, CDHR2, ACSF3, MUS81, RPE, ATG5, ZNF432, PURG, CAMTA2,
CLCN7, PSD3, CHD2, PTGR3, DIABLO, SH2D6, DHRS11, TMCO2, ZNF620, HINT1, CWF19L1, ANKRD28, LAP3, TXNDC15, S100PBP, CXCL8, OARD1, PTPN11, CHN2, STK17A, CDV3, UNC13A, SEMA4C, DIMT1, SEPTIN10,
VARS2, MOGS, APPBP2, SHROOM1, AATF, THAP12, KRABD2, GOLGA7, MTLN, HOXC6, DYNLL1, HIPK3, RUVBL1, AFP, TRMT10C, JADE1, DGUOK, DTD2, ANAPC16, RGCC, LARP1B, AAR2, NT5C2, MAPK8, RAP2C,
GLO1, IDH2, ATP13A4, RBM27, AGK, RBM5, MATK, VPS18, ESYT2, MND1, PKN2, HDAC4, JSRP1, ABHD18, NR4A1, CDC27, MRPS18C, TXNDC5, INTS11, TMEM98, CYB561D1, MRPL18, ABCE1, CCDC13, HIGD2A,
DCUN1D3, RIOX1, IRF9, AACS, GTPBP2, EDF1, ISM2, ASIC3, TK2, CCDC86, ANKRD20A4P, ZNF283, BMS1, SETDB1, USPL1, SNX29, ARPC5L, ACKR2, RABGEF1, SLC39A11, RAP1GAP, SAE1, PINX1, SNX5, NRL,
ZNF799, SPAG1, SRRM3, GBE1, CST5, CD55, TRAK2, CISD3, GFM1, ARHGAP17, MCU, NAMPT, SERPINI1, DONSON, ZNF165, SH3BGR, CHLSN, PLIN2, PSMB5, AGGF1, UVSSA, DGKE, CWF19L2, RPL14, RUSC2,
TBK1, NKX2-1, SLC60A2, SULT1A1, FAM184A, UBR7, ANKRD10, RAD51AP1, ZNF350, CC2D1A, PEX26, ACOT2, MRRF, CCNY, DPF2, LRPAP1, PRMT5, HERC4, PLAC8, CRIPT, SYT17, UBE2B, EMC1, GUCD1, PRXL2A,
SCNN1G, DDX25, SLC30A6, TESK1, LHFPL5, CCDC14, ARHGAP27, RAB11FIP4, ACOX2, TUBA4A, TIMM10B, WDR90, WHAMM, THRB, GFM2, MOCS2, RPS4X, PARPBP, BKGD, B3GLCT, ALDH18A1, CEBPA, NDUFAF4, ARHGAP25, MINDY2,
VPS50, PAAT, EPHB4, SLC27A2, GINS1, ZNF263, C1QTNF6, YIPF1, GEMIN7, BBS10, CDH2, RARS2, METTL15, TMEM220, FBXL17, ZC3H12A, TSHR, FANCL, EAPP, ZNF451, FBXO34, FRYL, PIDD1, KCTD7, SLC35B2,
ZNF771, NDC1, SYPL1, GPC3, DCUN1D5, GEMIN6, RAB6A, PIK3C2B, SUCLA2, XPO5, USB1, KCNC1, MC3R, TRMT2A, SKA3, ZC3H3, FBXO42, ABCF2, MTPN, MRPL35, UQCC5, ANXA5, IKBKG, ZNF114, STAT3,
RFT1, HAAO, BSG, GALT, GCNT3, C19orf48P, DHRS4L2, PGGT1B, TMED5, IL5, FRY, MAP3K3, S100A16, C2CD3, SIDT2, SNURF, COQ10A, HPR, DSP, FAM193A, PSPH, ZNF250, MKRN2, SLC22A23, PRPF19,
BORCS7, ASCC1, SATB2, SRP54, SERHL2, URI1, PGAM1, LTA4H, MSRB2, ATP5MF-PTCD1, RFESD, SPG7, CLCF1, CASP10, XPO6, GTF2H2C, FBXL12, TMEM50B, CIMIP6, CCNC, PHC2, SYNDIG1L, DCAF16, CRLS1, NOP10,
PRDM9, PPP6R3, INTS5, EVA1A, TNNI3K, FCGRT, MARCHF7, CENPK, NSL1, PRPSAP2, CLASP2, ITIH2, GLUD1, CCDC117, JMY, FBXO31, NUP107, RRM1, VMP1, ZNF782, LTBR, ATP5MJ, GLTPD2, KDELR1, FKBP1A,
FAM219A, PRPF40B, AGT, STK36, PTCD1, MORN1, LAMTOR5, EPHX1, TDRKH, TSPAN12, MRPL52, H3-3A, POC1B, SGSH, CNPPD1, DROSHA, EID2, STX16-NPEPL1, KAT5, AURKA, ZNF213, PCBD2, CFAP69, HECTD1, FBXL5,
SCNN1D, SERPINA5, ZDHHC5, GPR108, TUBB2A, SLC25A10, STAP2, STXBP1, VAMP5, CARS1, NKIRAS2, ZKSCAN2, ANKRD36C, CHMP4C, PTRHD1, ACP3, GPX3, SCARB1, PPME1, TATDN1, MATCAP2, ATAD3A, ZNF280A, PKLR, DGKK,
AFAP1, KIN, B3GAT3, PTDSS2, POGLUT1, GPR137, CLCN6, JUN, CCNP, TAP2, LRRD1, EIF3F, THOC1, SDCBP, RCOR1, SPPL2A, IARS2, CLN8, GRM2, LRRC20, POFUT3, VPS29, ANK2, FKSG59, KDM5B,
UBA6, AKAP1, MYNN, TSLIG2, MIA3, PPAN, ATOX1, SMG6, ZNF224, TRIM2, FAM13A, FMNL3, DENND3, BMP4, EIF2B5, TNPO1, ZNF473, ODR4, RBM38, ANKRD65, MAP3K10, GTF3C3, C11orf98, RERE, ZBED8L,
CHDH, ARMH1, H2AZ1, CUL1, YARS1, PAQR4, SRSF10, ZNF791, ZNF226, ADISSP, PLXNB1, DDB1, WFDC3, MOK, TANC1, RAB35, ATXN3, LDLR, APP, GATB, TADA1, USP3, NEK11, ANO7, RPL7L1,
GAL3ST1, URB2, DNAJC8, LTBP1, PIEZO2, UQCC6, SWT1, DRC9, PITPNA, UBB, C1QL1, APTX, MCRS1, PIGX, GADD45A, CCNF, ARHGEF16, PPP1R8, RGS14, GNE, BRPF3, SLC36A1, PPIL3, SIN3A, WDR20,
WDR12, TMEM87A, SSNA1, R3HCC1, NCOA4, CNOT8, STK38, CD2AP, STMN3, INTS12, CRYBG3, SPON2, C1RL, TCTN1, HSPA8, TGS1, DEAF1, HSPB1, NPPB, LRFN2, GPI, UHRF1, PDZK1, RPL27A, AMBP,
SCRT1, CEP76, ARFRP1, SUGP1, PARG, ELK4, COPS4, SARS2, POLDIP3, KANSL1, ADAM28, RNFT2, HAUS2, NCAPG2, EPRS1, GRINA, PRPF31, RAE1, IQGAP2, MKRN1, EEFSEC, SELENOW, KLF5, ZNF416, RPL7,
TNFSF13, RNF111, ENTPD4, ORC1, ATF7-NPFF, NOL11, ZSCAN2, TMCC2, SMARCAD1, LRP12, C1orf35, P3H2, SRRD, RYK, VPS72, METTL14, ETF1, CRADD, AARS1, EOLA1, QPCTL, ELF2, GNB5, PIR, IVNS1ABP,
LAMTOR3, MANBA, TUBGCP6, BIRC2, C21orf58, PPP6R2, ARFGEF2, LPIN2, ANKMY2, PCGF6, TRMT61B, PBLD, MARK4, NMRK1, P2RX4, EMID1, TGM5, CALCRL, ERC1, CCDC121, LIN37, PPA1, PDE4C, YME1L1, SLC25A25,
TNS1, MLKL, INO80B, QSER1, RPS10-NUDT3, ARID4A, DYNLRB2, SLC23A2, CT62, B2M, LRRC41, FBXL19, KIAA0586, FAM193B, CSNK2A2, PLA2G4B, TMEM216, ALAD, SPG21, HES4, SLC25A17, CDT1, SPTBN4, MRPL41, BUB1B,
UPK3BL1, TMEM256-PLSCR3, CCDC88A, NCKIPSD, VPS54, ANAPC10, SLC5A3, WWC3, GTF2A1, UROS, ZNF197, HEMK1, TMED10, USH1G, YKT6, MAP2K2, CNOT12, YTHDF1, NLGN2, KDM5C, CAPNS1, YTHDF2, EVI5, NPM3, ACBD4,
ACTR8, SH3GL1, AZIN1, WASHC5, PLD6, PNPT1, RPL39, DSTN, HMGCS1, ZNF821, TMEM201, TM2D1, SPATA33, RAB17, STRADB, ZNF174, RTN4, PSMC2, RTF2, DLGAP5, ZNF121, PIERCE2, KCNH6, PLCB1, TXNDC17,
ENDOG, NFYB, PRR5, CDC42, TVP23C, NUP160, TEF, ADH6, CRAT, GSTA4, KPNA3, ARMC6, TFRC, ADSS1, FRG1, PSMD8, KDM6B, DLL3, METTL27, REXO4, KCNS2, PYURF, MCM6, ZSCAN32, VPS13B,
TBC1D22A, GIN1, HMGB2, GTPBP3, PIH1D1, NBAS, TXNRD1, LMCD1, PIGB, TMEM52, C22orf46P, ZFPL1, VSIR, RCAN1, UXT, SLC46A1, AHCYL1, DHX33, TRPV2, EFNB1, PIGF, EIF5A2, PCNT, NDUFAF5, UIMC1,
TMEM141, HRH3, BAX, MIDEAS, C8orf82, UGT2A3, RPL31, BRD3OS, C1orf105, HSPA14, DNAI7, NKX3-1, PPT1, HMGN2, TUBD1, BRICD5, UBR2, KPNA5, COPS9, NAGLU, TSTD3P, CYB5R4, RNF145, THBS3, KCTD3,
SIAH2, CALM3, FNIP1, MAPK8IP1, VRTN, ITGAV, TBCB, SASS6, RNF130, BRWD3, TMCO1, PARP12, NKPD1, IPO11, ZMYND8, MIDN, CAPZA2, OXTR, SNX9, COPS5, NSMF, LSAMP, CHST15, ALG14, TMED3,
SNX16, PRLR, BUD23, MGME1, FKBP3, RPL17-C18orf32, VPS28, RPL15, ALG3, PSEN1, AIRIM, VPS53, HSPA5, CIP2A, KCTD11, SRSF3, SLC25A4, ACE, NCR3LG1, SEZ6L2, ITPRIP, TLE6, RABGAP1L, KPNA1, FYTTD1,
TLCD1, DMTN, DSC2, MMUT, SNX10, RBPJ, GPT, RHEX, SPNS1, GNPAT, RNF121, ABITRAM, RTN4RL1, PSMA2, RCOR3, ZNF286A, HEMK2, SEMA3D, FBXO22, RHOG, TMA16, TRAPPC5, SYT4, LRRC23, ITM2C,
PEG3, MYC, COMMD2, TRIM32, LRRC46, COMMD4, ADSS2, DCP2, THUMPD3, C1QTNF1, MTCL2, LPAR6, PRPSAP1, MYO1C, GPCPD1, CCDC74B, SEC13, SKIC8, C3orf52, SLC30A5, PPP4R3A, LIG4, AP1B1, KIF2A, ZNF781,
NFATC4, IMPDH2, SVOP, MPND, AMN, BET1, AKIRIN1, KDM1A, UPP2, RPL35, NUP58, CYP27A1, WARS2, SLC2A4RG, POLR3B, ZNF468, MED17, AP2A2, ALG10, SERPINA1, WRNIP1, RPL38, TASOR, XRCC5, MACROH2A1,
RPRD1B, PKIG, PHF14, TTLL4, DIAPH3, ALG12, IPO13, CDKL1, TREH, TBPL1, APPL2, EIF2A, HIKESHI, PABPN1, RBX1, BDH2, ZNF581, NDUFB3, GRB7, RPS24, CDK6, TTI2, FAM133B, TEX10, TTPAL,
SLC66A1, ATMIN, WASF2, MICU2, ABT1, NID1, CFAP52, RAP2B, COMMD3, MTUS1, ST6GALNAC2, TACC3, UBE2Q2, LRP1, SLC25A36, LACC1, ACP2, LPIN3, EIF4ENIF1, SDSL, ATL1, TIMM9, ANKEF1, ANKRD13A, NOXO1,
RAB11FIP3, H2AJ, ZBTB43, CPQ, ABCC10, EIF2D, CYB5A, ZNF846, SNU13, RAPGEF6, CNTNAP5, SF3A1, SLC2A1, CCR10, CRIP2, USP46, ICAM1, DMAP1, ZBTB40, LRRC8A, TCEA1, TMX1, ESRP2, RPL5, ARID1B,
ELOVL5, CHRND, TP53RK, TOMM22, GINS3, ZNF596, ZNF443, TRAF7, STOM, RPS23, LGI4, KIF13B, MINPP1, ZNF664, HPS3, ZNF71, CA8, TAF1B, MAP1A, SCG2, CASC3, F8, TPH2, RPL35A, POLD3,
IDH1, ELP1, ZNF321P, ACAD8, SLU7, RBM28, CFDP1, NAA60, SLC39A1, LONRF1, ADAM11, RRBP1, GFI1, OSTF1, EIF4A3, EIF5A, ZBTB9, NUF2, DCAF13, BET1L, DBF4B, SOX13, TCERG1, NOP56, ASL,
ALG1, CD24, TMEM150B, HPCAL1, RANBP1, SUSD2, ZC3H10, SLC7A5, LSM10, ATP2C1, SEMA6A, NUP214, TBC1D8, DLX6, TNS2, SQOR, TPRKB, SOAT2, SLC39A4, DNAJC24, CHSY1, TNIP1, RAB22A, PALM2AKAP2, CDK11A,
RRP7A, SFI1, RPH3AL, EPHB3, TBC1D20, IQCB1, EBF4, AVPI1, SUN3, RBL1, RPS4Y1, IFNAR1, HNRNPD, CTNNBIP1, PWWP2B, BROX, ZGPAT, RPS29, KAT14, TAF2, SNX25, HJURP, ZNF593, ZNF419, PYROXD1,
RERGL, NARS1, CLSPN, GTF3C5, SEC61A1, BLOC1S5, CYP24A1, ALKBH8, SESN2, SLC51A, RAVER1, MAPK11, NDUFAF1, AGO2, GALK2, E2F1, SOX9, BCAP31, UBALD2, TMEM167B, ZKSCAN1, NMRAL1, HGD, GHRL, MZT1,
IGFBP1, CTSA, UQCC1, GMPPB, CNTRL, CDYL2, PYROXD2, GDF15, CCDC107, TSC22D4, RND2, SMC1B, NIBAN3, ACER2, HEG1, PMS1, VRK1, ASPHD1, TBX3, NBEAL1, SIX4, POGK, TRMT1, TRMT6, TRIM44,
GDNF, BSX, IL17RC, C1QL4, EXD2, RPTOR, BCAR3, PCIF1, EFNA3, NUDT9, CDKL3, MON1A, MSTO1, KCNC3, RAB27A, GATAD2A, ZFAT, BORA, CIPC, FBN3, FOXO1, GNAL, FTO, PTK2, VTA1,
NDUFA13, SNRPB2, CASTOR1, CREBRF, MICB, WDR47, ACYP2, VPS25, ATG16L1, PIK3R2, OPLAH, DTNBP1, MPIG6B, WDR76, ENOPH1, DCAF11, MTBP, NET1, STK3, H1-2, POLRMT, ZMAT5, AGO3, MAML3, AQP6,
EP400, ACTR1A, SMIM19, SLC22A11, CENPO, VPS8, LASP1, SNAPC4, LRP3, QTGAL, ADGRE3, RABL2B, KIAA2013, PLEKHB1, PCID2, SLFN12, FANCC, YPEL3, TAF12, MTHFD1L, CRBN, GARS1, TINF2, ACTR1B, SNX4,
CD22, CAMK2D, POLE4, C2orf92, CMC1, TNNI2, DNAH11, RPGRIP1L, HARS1, DUSP11, METTL22, SGPP1, PACS2, CCDC126, ACTG1, STK25, CTNNB1, SETBP1, ANGEL1, NIP7, H2AX, CYP4A11, BICDL1, ANKAR, STX8,
FILIP1L, METAP2, MAP1LC3B, MFAP3L, GFER, KPNA7, ORC4, SINHCAF, SLC25A16, FAM110A, POLE2, PKM, STEAP1, DNAAF11, ASMTL, CCNB2, KCTD10, BZW1, PDE7A, ZNF292, SEPTIN7, SAP30, PCGF3, INPP5D, CHP1,
EIF2B1, FOSL2, HINT3, RPS15A, RBBP5, BRPF1, MTNAP1, GNL1, MRPL24, TAF11, WDR70, ZNF652, SYP, ARID3B, CNPY2, C8orf76, GALNT12, DNAAF8, TMPO, EIF4A2, EPB41, PHYHD1, HEXD, STAM2, NR1H3,
PRKRIP1, PUSL1, NME1, UBE2I, FRMD6, INO80C, ABHD13, FAM174A, TIPE1, F10, RRP12, WDR11, CDC25B, RNF25, ARSF, LEPR, SHISA5, CCNE1, DHX35, ZSCAN26, PNCK, ZNF91, UBE2G1, NDE1, CYSRT1,
CCDC34, RRP8, MT1X, ENTPD7, ZC3H4, EEF2, SLC4A11, FSIP2, MRPL48, FBXO3, WDHD1, EI24, DDX59, NR0B2, PDE8A, ENTREP3, SLC4A7, MED9, CTR9, MECR, VKORC1, CACYBP, FAAP100, MXI1, KNL1,
ZPR1, ZNF668, NDOR1, HMGB1, ZNF644, ANKRD46, TRIB1, LPCAT4, CPTP, DMD, POLR3K, NLK, CPNE7, PRKDC, TRIM25, MBNL1, GLRA1, SGPL1, CUL5, ZYX, NDFIP2, SART1, MLH3, APBB3, STAT6,
TK1, TRMT11, WDR74, AKAP9, ACSS2, MAPKBP1, IDH3B, BBX, SLMAP, PTK7, EPS8L2, ARMC7, CEP170, ERMP1, DOLK, LINC02961, SCAI, HINFP, PDGFRB, XRRA1, L2HGDH, PODXL2, CTNND1, PPP2CB, KBTBD7,
CHMP1B, PBRM1, KRCC1, EMC8, H3C1, RAP1B, WBP11, DUS3L, HSPA1A, RMND1, ZNF580, EIF1AD, C5orf58, PAQR3, TRMT13, POLR3G, PYCARD, TRIM47, SORT1, FADS2, PMPCA, STX10, UQCRC1, ATG16L2, VPS16,
VXN, FAM13B, ALDH3A2, AMDHD2, TBCK, SIGIRR, ATP6V1C1, RXFP3, SH3YL1, NNMT, WDR81, KIAA0753, MYOM1, MCMBP, AADAT, INIP, FIS1, ZCCHC9, RPS19BP1, ZNF561, PSMB4, WASHC2C, DUSP14, OVGP1, SOCS7,
MRPL46, ZNF783, CA5A, TMX2, ZCCHC14, PLK2, CKLF, CCSAP, RMDN2, MKNK2, SLC6A13, UBA52, SLCO4A1, GPR158, DCK, GON4L, ZC3H7A, SLC39A8, SQLE, NMNAT1, NECAB3, GLUL, POLR3GL, CBX4, ZNF205,
SNORC, ZNF395, SLC25A33, TRAIP, DGKD, PCYOX1L, ATP23, UBAP2L, SCN8A, ALDOA, AHI1, ANKRD11, ACSM1, C19orf53, MFSD12, POLR3E, CTTN, IGSF10, PCMTD2, EZH1, E2F3, PHAF1, FAM53C, RNF169, ZNF268,
TRMT5, ONECUT1, MRPL21, MROH8, DNAAF1, GCLC, RPL27, NEU1, CACNB3, NUS1, TRIM39, PATL2, DMAC2L, KIF23, IFT81, PFKFB3, CSAD, TENT4B, CLASP1, SMIM20, TRIM33, CDK5RAP3, CA11, AP2A1, CCDC134,
ANKLE2, NOLC1, KIF20B, IRS1, C8B, TSG101, USP33, BPIFB2, MAB21L3, YIF1A, NME6, ABCC3, YLPM1, PAFAH2, PRDM10, EXD1, CIZ1, MTFP1, CTDP1, UBE2G2, RCC1L, ZNF487, FUZ, SECISBP2L, AGFG2,
MAZ, VRK3, KIFC3, SRSF11, TEX38, MEF2A, PSAT1, TMEM79, KCTD6, TTC23L, EFHC1, ARL6IP5, E2F2, TAF6, KANSL3, NT5E, CDK19, FAM162A, MRPS27, CAPRIN2, JMJD6, CPOX, IGF1R, C5orf22, KRI1,
ZNF841, SEC24A, CAMK2B, TTLL5, ZNF324B, GK5, FAF2, RTF1, SYNGR2, ANKRD2, TPD52L1, HNRNPDL, STK16, ETHE1, AVL9, FOXN2, SMARCD2, RAD54B, INKA2, PORCN, IVD, CEP104, RNF187, TMEM87B, CAMKMT,
CYB561A3, SPOCK2, ANKRD53, ELK3, BMF, DVL2, SLC25A45, RPL41, FKTN, CCDC88C, YPEL1, PSME3, LDHD, TIGD6, NDUFS3, SREBF2, SLC16A5, ANKMY1, PITRM1, NIPA1, CCDC91, TBL1XR1, ALDH6A1, GRIN1, PSD,
BCL7C, SLIRP, PXT1, ABHD5, LRRC49, SLC49A3, CLDND1, MGRN1, AURKAIP1, TBC1D8B, VCL, MTFMT, GNAS, RBMS1, EIF4EBP2, PGRMC2, SWAP70, TPPP, DUSP6, SLC25A6, NOP58, TIMP3, SLC31A2, PTRH1, DCAF7,
VPS51, BAZ2B, DOCK4, SAMD4A, PRPF4, AASS, H6PD, SERTAD2, MRPL45, CAB39, RPL24, OTULIN, RECQL, UBE2K, CNBP, GRM1, FAABTP, FAHD2A, PRKCI, WDR25, ABHD14A-ACY1, ENTPD6, COMMD6, CLDN15, SIRT1,
MXD3, CEPT1, SLC38A6, LRSAM1, NPW, FBLL1, ZNF232, ZNF808, SENP5, SIKE1, HAUS1, SH3BGRL3, PGS1, TMEM140, IMPA1, BLOC1S4, COPA, TDRD7, BNIP1, ANO8, B4GALT3, SDK2, ZNF195, CNOT3, PTGES3,
PKNOX1, TNRC6C, SYS1-DBNDD2, KRTCAP2, SLC25A12, SFT2D3, ZNF497, CHPT1, ADAP2, AARS2, OSGEPL1, BACE1, PSMA1, EFR3A, ARHGAP24, HSPB6, GPX1, NHERF1, METTL25, EXO5, BPTF, PAM16, CLP1, PATZ1, PNPLA4,
CBX5, TGFB3, TMF1, CLDN12, RBM15B, GRAMD4, TMEM170B, KAZALD1, MLXIP, CPSF6, PCK2, SRXN1, PFDN5, ABCB4, UGGT2, NUPR1, SORD, MTHFS, LYPLAL1, RGS2, ZNF225, L3HYPDH, BLM, WDR18, FBXO17,
CRTC3, PRLHR, VNN3P, MIOS, GLIS3, THAP3, TTC28, CEP44, EVPL, SRSF2, DAPK2, MRPL9, NSMCE2, FAM222A, ARL1, TMEM128, USP45, DNAJC1, RHOF, PCBP4, COMMD1, CNTD1, FTH1, TBC1D2, KHNYN,
EEF1A1, SLC35F5, BAP18, PIP5K1B, MAK16, EXOSC6, MRPS2, HDAC5, POLR2I, ZNF689, SLC9A7, RPP21, HBP1, CCDC69, ARHGAP12, NCAPD2, CXCL17, ZNF438, SNAPC5, SHPRH, UBC, NECTIN1, ETFA, SPMIP4, BCL2L13,
EIF1AX, TPST1, RANGRF, SNRPB, MAML2, GNB1L, TMEM67, ARFGAP2, OAZ1, ITGB1BP1, ZNF317, CDIPT, NPR1, ATP6V1G1, CSKMT, ZNF526, GLS, ADGRG6, ROR1, USP10, MRPS24, RPL23, XKR9, PCBP2, C11orf68,
HUS1, POFUT1, BIRC5, OSBPL9, MORC3, PCYOX1, TMEM39A, S100A2, MCM3, RICTOR, ADM, IER5L, FN1, BORCS5, PDCD2L, FUS, RPL22L1, ELOVL2, NSMCE4A, KIFC2, STARD5, TMEM33, RAPGEF3, ATF7, ATAT1,
TMSB10, RPN2, ZWINT, MAPKAP1, RELL2, DPP9, ZNF251, ZKSCAN4, PLEKHJ1, SUSD6, RPS6, DIO1, PGBD5, CNOT9, CENPS, SNRNP48, NDST2, TMEM41B, GEMIN2, NUDT8, NICN1, SAMD10, FAM174B, BMPR1A, CUEDC2,
CAGE1, POMGNT1, VCF1, PHKB, MEST, EPS8L3, DRG1, SNRPE, GABARAP, KLLN, DNAJC7, DDAH2, BRCA1, ORC6, SNAPIN, AKR1C1, ADSL, USP39, CDKN1A, RORA, STPG1, RPL21, NCOA6, TMEM69, ZNF217,
SERPINF1, KCMF1, TIMP1, EXOC3L1, TRAPPC12, MGAT4A, PPIL4, LIMD1, ZMPSTE24, CSNK2A1, NTMT1, ACAA1, MKKS, RPL28, DECR2, MPC2, PRND, TBC1D15, ELOVL6, MISP3, DCP1A, CTSB, HSD11B2, HECTD4, ARFGAP1,
MYBPC1, MTA2, EIF5B, PYGL, POLR3D, SCN2A, PEDS1-UBE2V1, DCUN1D4, GANAB, TCTA, NUDC, MOB1B, SMS, HDAC7, TRIM36, CCAR1, MPPE1, ZC3H6, DHDDS, FLNA, RELA, SPTLC2, KRT19, NOMO2, RFX4,
PMM1, HDLBP, TMEM230, SARNP, CLK1, OPA1, NBR1, CHST10, NELFE, SLC2A4, UTP18, ACBD5, ATP6V0A1, JMJD7, UBXN6, TTLL12, SNRNP27, PCNX4, CDC42EP4, MCM8, ABTB2, SPG11, TAOK2, MYO15B, PLAGL2,
PHACTR4, EGLN2, CLDN6, RFNG, LARP1, NSA2, AP4B1, RPS6KC1, MAU2, TMEM168, ATXN2, ZNF860, TMEM45A, C17orf67, DGKG, ERG28, SELENOP, ELP3, DNAH2, PPIL6, MLLT1, RUNDC3B, STIL, FSTL3, FANCA,
USP37, MTX3, ARMH3, GVQW3, SEC24C, SMIM8, LRRC28, BLOC1S5-TXNDC5, ARHGAP18, ZNF572, BOLA1, PRAG1, DDOST, SLC17A2, PLAG1, OSBP2, TAS1R1, RB1CC1, ZBTB37, HMGN1, RNF11, RIOK3, FBXO8, FHIP1A, SOBP,
GSTO1, PIK3R3, WSB2, MAGIX, FARSA, IGFL4, HAUS5, CA2, RPS2, ECI2, PITHD1, SCAPER, NDFIP1, CIDEC, PMVK, F12, SLC25A42, FER, UBE2L3, GNA12, SBNO2, THUMPD2, DBP, EIF3M, RPS3,
WDR43, ZNHIT6, NLN, CETN3, ARFGEF1, VGLL4, PRRT1B, SLC26A6, CDC16, ZNF180, HLA-DMA, LOXL1, ANAPC1, RBMX, THEM6, ZNF773, SNX14, GNPDA2, ACOT1, RPF2, SMCO4, GPRC5C, SDHC, TMEM237, M6PR,
VPS35L, ARMC2, CAPN7, SMAD1, RAB10, CTDSP2, ACSL6, FAM135A, RNMT, CPSF3, SPEN, AFF1, OXR1, NHERF2, TONSL, RNF128, SLC1A4, GET3, NCAPG, RPA1, FAM151B, PROSER2, CSTF1, LRIG1, ANAPC2,
NPRL3, ZHX1-C8orf76, REL, SLC25A29, SMIM15, STX16, HIPK1, SERPINA11, EEF1AKMT4-ECE2, AP3M2, QARS1, PRMT2IP, TTC9B, SCN9A, DNAAF3, PITPNM1, CCL20, LEMD3, RNF19B, NCBP2, DRAP1, KIAA1958, SMOC1, RIBC2, MAPK8IP3,
SEC63, GAB1, GPN3, FBXO38, ZNF696, CFAP410, PSMC3IP, THYN1, CKAP5, SNRPA, CCDC9B, CHMP6, LRMDA, SNX1, LYSMD3, PSPC1, TEFM, OSTC, TDP1, JAK1, C7orf25, C17orf113, IDE, CEP120, SNUPN,
PCSK1, NT5C, PPCDC, SLC6A8, ABCF3, ATP6V0E2, SSR1, FOXN3, TRPC4AP, SLC45A4, SIX1, CACNG2, ZNF655, SCARB2, TFIP11, CCDC57, SH2D5, ARHGAP40, DNAJC2, FKBP7, SMG5, TMEM200A, ACACB, BTBD1, DLGAP4,
SH3BP1, ZC3H18, WSB1, DBT, PRDM11, CD276, DZIP3, ZNF354B, TRUB1, NBPF1, CCNK, ZNF425, GOLPH3, FERRY3, FUNDC2, NUDCD2, PIP5K1A, HDDC3, MAP2K1, FANCG, UQCC4, BICRAL, TAF3, C6orf62, ARHGAP11B,
ROMO1, CELF1, RNF43, VWCE, FSD1, MBD2, SLC35G2, ZHX1, TTL, ZNF749, EDC4, NFIC, FBXO6, SACM1L, VPS36, DOT1L, SLC44A4, METTL9, ISG15, RBAK-RBAKDN, ODC1, ST3GAL1, TAF9B, DHRS13, TMEM106C,
SMIM26, ORMDL1, SLC67A1, BUB3, TUBGCP5, AIMP1, ZNF282, FNBP4, PTBP1, TRAPPC3, PPIA, CHMP1A, SREBF1, GTPBP4, STYXL1, GOT2, CAMLG, GAREM1, KSR1, KIAA1671, LHFPL4, MRPL30, RIOK2, ARID1A, PIM2,
NIF3L1, HNRNPU, UBR5, WDR31, PTPN23, ELOB, ZMAT1, ZNF674, SMC3, ZSCAN9, TMEM121, FAM76A, KIFC1, MARS1, CSNK1G3, TRIM52, MAGOH, DCAF17, AKIRIN2, GOT1, MTM1, KLHL20, NDUFC2, TSLIG3B, POLR3F,
MRPL14, SLX9, IFRD1, HNRNPUL1, MT1G, ESPN, RCAN3, PCYT2, TPRG1, RSU1, PIAS4, PPIH, C12orf57, DNAJC11, SYN3, REV3L, KICS2, TPM1, TMEM129, ZSCAN20, SLC9A1, UBE2E3, SHANK2, NUTM1, CCDC112,
GRK5, METTL13, SCCPDH, DTNA, EPHA1, ATP11B, REPS1, VPS39, TMEM107, LIPT1, MTX1, TBX6, DEF6, PCED1A, BBOX1, TMOD3, SH3PXD2B, CASP4, HINT2, GEMIN5, KIF27, COA7, CCT3, ZFPM1, SEC14L1,
STIP1, SCG3, HSPA1L, TMEM53, OXSM, KDM8, CHCHD5, AK7, RPP25L, AMD1, RGS20, EXOSC7, HDAC10, ZC4H2, GPR37L1, GOLGA8A, ABCC6, ZNF236, SRGAP3, HTR5A, NUCB1, MICAL3, TRIM13, TNIP2, ACAP3,
LGALSL, DNAJB12, SLC7A2, CAMKK2, TMEM94, CDR2, C5AR1, GTF3A, TRPC7, PDIK1L, OGDHL, RADX, SETD5, SEMA3G, DRG2, ATL2, RARS1, KHDRBS1, TTC14, CHST8, EIF4EBP3, RTKN, UBE2F, SEC22C, DENND1B

Transcription factor: ZNF792 (zinc finger protein 792)
